Set: TG(18:0/20:5(5Z,8Z,11Z,14Z,17Z)/18:2(9Z,12Z))
Species: Homo sapiens
Database: Harmonizome dataset HMDB Metabolites of Enzymes
Link: http://www.hmdb.ca/metabolites/HMDB45382
Set type: metabolite
Association: protein-metabolite associations by manual literature curation
Measurement: association by literature curation

Genes (34):
- PNLIPRP1 (pancreatic lipase related protein 1)
- LIPA (lipase A, lysosomal acid type)
- CPT1A (carnitine palmitoyltransferase 1A)
- PNLIPRP2 (pancreatic lipase related protein 2 (gene/pseudogene))
- APOA5 (apolipoprotein A5)
- PNPLA3 (patatin like domain 3, 1-acylglycerol-3-phosphate O-acyltransferase)
- APOC3 (apolipoprotein C3)
- LIPF (lipase F, gastric type)
- LIPC (lipase C, hepatic type)
- SLC27A1 (solute carrier family 27 member 1)
- PNPLA4 (patatin like domain 4, phospholipase and triacylglycerol lipase)
- PNLIP (pancreatic lipase)
- LIPE (lipase E, hormone sensitive type)
- CETP (cholesteryl ester transfer protein)
- MGLL (monoglyceride lipase)
- LPL (lipoprotein lipase)
- APOE (apolipoprotein E)
- LIPG (lipase G, endothelial type)
- APOB (apolipoprotein B)
- MTTP (microsomal triglyceride transfer protein)
- APOA4 (apolipoprotein A4)
- PLB1 (phospholipase B1)
- P4HB (prolyl 4-hydroxylase subunit beta)
- DGAT1 (diacylglycerol O-acyltransferase 1)
- CPT1B (carnitine palmitoyltransferase 1B)
- CD36 (CD36 molecule (CD36 blood group))
- DGAT2 (diacylglycerol O-acyltransferase 2)
- MOGAT3 (monoacylglycerol O-acyltransferase 3)
- MOGAT2 (monoacylglycerol O-acyltransferase 2)
- CPT2 (carnitine palmitoyltransferase 2)
- CEL (carboxyl ester lipase)
- CES1 (carboxylesterase 1)
- APOA1 (apolipoprotein A1)
- MOGAT1 (monoacylglycerol O-acyltransferase 1)
